# Pro-inflammatory macrophage, Peripheral blood

Organism: Homo sapiens
Source: CellMarker 2.0
Tissue: Peripheral blood
Condition: normal

Marker genes (1):
- MARCO (macrophage receptor with collagenous structure): experiment (PMID 32849510)

Papers: IL-34 Actions on FOXP3 + Tregs and CD14 + Monocytes Control Human Graft Rejection. Frontiers in immunology 2020 (PMID 32849510)
